Organism: Caenorhabditis elegans
Source: WormBase anatomy annotations

Genes expressed here (3):
- egl-18 (Putative transcription factor egl-18): WBPaper00053295
- elt-1 (GATA-type domain-containing protein;Transcription factor elt-1): WBPaper00053295
- mcm-4 (DNA replication licensing factor mcm-4): WBPaper00037904

Structure: V2R.p
post-embryonic cell of pedigree V2R.p
Identifier: WBbt:0007411
Parent terms: is a post-embryonic cell
